GO term: AMP metabolic process
Species: Canis lupus familiaris
Database: Gene Ontology annotations
Description: The chemical reactions and pathways involving AMP, adenosine monophosphate.
Identifier: GO:0046033
Synonyms: AMP metabolism
Parent terms: is a purine ribonucleotide metabolic process; is a purine ribonucleoside monophosphate metabolic process
Child terms with annotated genes: AMP biosynthetic process (11); AMP catabolic process (6)
Aspect: biological process
Evidence codes: IBA biological aspect of ancestor; IEA electronic annotation

Genes annotated directly (4):
- A0A8I3NAJ9: involved in, IBA
- AK3 (adenylate kinase 3): involved in, IBA; IEA
- AK4 (adenylate kinase 4): involved in, IBA; IEA
- LOC102157398 (GTP:AMP phosphotransferase AK3, mitochondrial-like): involved in, IBA; IEA

Genes annotated directly: involved in, IEA (5):
- AMPD1 (adenosine monophosphate deaminase 1)
- AMPD2 (adenosine monophosphate deaminase 2)
- AMPD3 (adenosine monophosphate deaminase 3)
- AK2 (adenylate kinase 2)
- AK1 (adenylate kinase 1)

Further genes annotated to more specific terms (16):
- ADA (adenosine deaminase)
- ADK (adenosine kinase)
- ADSL (adenylosuccinate lyase)
- ADSS1 (adenylosuccinate synthase 1)
- ADSS2 (adenylosuccinate synthase 2)
- APRT (adenine phosphoribosyltransferase)
- ATIC (5-aminoimidazole-4-carboxamide ribonucleotide formyltransferase/IMP cyclohydrolase)
- GART (phosphoribosylglycinamide formyltransferase, phosphoribosylglycinamide synthetase, phosphoribosylaminoimidazole synthetase)
- NT5C1A (5'-nucleotidase, cytosolic IA)
- NT5C1B (5'-nucleotidase, cytosolic IB)
- NT5E (5'-nucleotidase ecto)
- NUDT2 (nudix hydrolase 2)
- PFAS (phosphoribosylformylglycinamidine synthase)
- PPAT (phosphoribosyl pyrophosphate amidotransferase)
- URAD (ureidoimidazoline (2-oxo-4-hydroxy-4-carboxy-5-) decarboxylase)
- XDH (xanthine dehydrogenase)
